Organism: Homo sapiens
Source: Harmonizome dataset DisGeNET Gene-Disease Associations
Set type: disease
Association: gene-disease associations curated from genetic association studies
Measurement: genetic association by data aggregation from genome-wide association and other genetic association studies

Genes (159):
CHAC2, TFAP2C, CD1A, BIRC5, HDAC1, PTEN, LSM2, GDNF, POU5F1, ACAT1, TIPRL, MAK16, FOXO3, IL3, SIRT1, PLAA, SOX2, DND1, METTL8, SLC5A5, PSMD10, CDKN2A, SRRM2, ALPP, GABPA,
DMRT1, CDH1, BRAF, AQP4, EPCAM, NANOG, CD34, GADD45G, UTF1, NKX2-1, CDKN2B, NFE2L2, KIT, SYCE1L, NOG, DHCR24, CTNNB1, CSE1L, FMOD, PMAIP1, FGFR3, MRC1, FGF2, GMNN, ITFG1,
CALD1, CBX5, NR5A1, GSTP1, SNRPN, CSF2RA, KAT5, LNPEP, NOTCH1, TGFB1, CHD7, CREG1, ATN1, PRPF4, HMGA2, TP63, TCF12, DAZL, DNMT3L, HSP90B1, TIMP1, LHX2, CDK1, PLSCR4, CBX3,
MVP, KLF4, IMP3, GPC4, ERCC1, CISH, UVRAG, BRCA1, NES, LIN28A, PTBP1, NHS, FBXW7, AFP, PIN1, RPE65, KLF2, KITLG, PNO1, MNX1, DDX4, BCL2, ALPG, HPSE, ME1,
RB1, MMP9, BCL10, NANOS3, DCDC2, TRRAP, ESRP1, MYC, MBD2, STK11, SNAI1, KLHL1, HMGA1, EGR1, ZFP42, FUT1, REXO1, PGM1, AR, SLC22A3, MAT1A, CKAP4, ASXL3, KRAS, BAX,
MSC, GATA6, SSTR2, GRN, FSD1, ELF4, NR0B1, MESD, SRY, SETBP1, RBMS3, FSD1L, ESR1, PROM1, MCL1, PRDM14, TP53, ATOH8, ZEB1, MKS1, GATA2, BMP2, SLC3A2, KRT18, ABCC2,
JAG2, KRT10, HIF1A, CDX2, MEFV, ATM, FHIT, GFRA1, GFI1B

Set: Teratoma
A germ cell and embryonal cancer that is an encapsulated tumor with tissue or organ components resembling normal derivatives of all three germ layers. (Human Disease Ontology, DOID_3307)
Link: https://www.disgenet.org/browser/0/1/0/C0039538
